# Tead4 (TEA domain family member 4) (part 2 of 4)

Organism: Mus musculus
Source: TFLink, small- and large-scale evidence

Targets, continued:
Dynlt1, Dynlt2b, Dynlt3, Dynlt4, Dyrk1a, Dyrk1b, Dyrk2, Dyrk3, Dysf, Dzank1, Dzip1, Dzip1l, Dzip3, E030018B13Rik, E030025P04Rik, E030030I06Rik, E130114P18Rik, E130116L18Rik, E2f1, E2f2, E2f3, E2f4, E2f5, E2f6, E2f7,
E2f8, E4f1, Eaf1, Eaf2, Eapp, Ears2, Ebag9, Ebf2, Ebf3, Ebna1bp2, Ebp, Ebpl, Ecd, Ece1, Ece2, Ech1, Echdc1, Echdc2, Echdc3, Echs1, Eci1, Eci2, Ecm1, Ecpas, Ecrg4,
Ecscr, Ecsit, Ect2, Eda, Eda2r, Edar, Edaradd, Edc3, Edc4, Edem1, Edem2, Edem3, Edf1, Edn1, Edn2, Edn3, Ednrb, Edrf1, Eea1, Eed, Eef1a1, Eef1akmt1, Eef1akmt2, Eef1akmt3, Eef1akmt4,
Eef1b2, Eef1d, Eef1e1, Eef1g, Eef2, Eef2k, Eef2kmt, Eefsec, Eeig1, Eeig2, Eepd1, Efcab11, Efcab12, Efcab14, Efcab3, Efcab7, Efcab9, Efcc1, Efemp1, Efemp2, Efhb, Efhc1, Efhd2, Efl1, Efna1,
Efna3, Efna4, Efna5, Efnb1, Efnb2, Efnb3, Efr3a, Efs, Eftud2, Egf, Egfem1, Egfl7, Egfr, Egln1, Egln2, Egln3, Egr1, Egr2, Egr3, Ehbp1, Ehbp1l1, Ehd1, Ehd2, Ehd3, Ehd4,
Ehf, Ehhadh, Ehmt1, Ehmt2, Ei24, Eid1, Eid2, Eid2b, Eif1, Eif1a, Eif1ad, Eif1ad10, Eif1ax, Eif1b, Eif2a, Eif2ak1, Eif2ak2, Eif2ak3, Eif2ak4, Eif2b1, Eif2b2, Eif2b3, Eif2b4, Eif2b5, Eif2d,
Eif2s1, Eif2s2, Eif2s3x, Eif2s3y, Eif3a, Eif3b, Eif3c, Eif3d, Eif3e, Eif3f, Eif3h, Eif3i, Eif3j1, Eif3k, Eif3l, Eif3m, Eif4a1, Eif4a2, Eif4a3, Eif4b, Eif4e, Eif4e2, Eif4e3, Eif4ebp1, Eif4ebp2,
Eif4ebp3, Eif4enif1, Eif4g1, Eif4g2, Eif4g3, Eif4h, Eif5, Eif5a, Eif5a2, Eif5b, Eif6, Eipr1, Elac1, Elac2, Elane, Elapor1, Elavl1, Elavl2, Elavl4, Elf1, Elf2, Elf3, Elf4, Elf5, Elfn1,
Elfn2, Elk1, Elk3, Elk4, Ell, Ell2, Ell3, Elmo1, Elmo2, Elmo3, Elmod1, Elmod2, Elmod3, Eloa, Elob, Eloc, Elof1, Elovl1, Elovl2, Elovl3, Elovl5, Elovl6, Elovl7, Elp1, Elp2,
Elp3, Elp4, Elp5, Elp6, Emc1, Emc10, Emc2, Emc3, Emc4, Emc6, Emc7, Emc8, Emc9, Emd, Eme1, Eme2, Emg1, Emid1, Emilin1, Eml1, Eml2, Eml3, Eml4, Eml5, Eml6,
Emp1, Emp3, Emsy, Emx2, En2, Enah, Enc1, Endod1, Endog, Endou, Endov, Eng, Engase, Enho, Enkd1, Enkur, Eno1, Eno2, Eno3, Eno4, Enoph1, Enox1, Enox2, Enpep, Enpp1,
Enpp2, Enpp3, Enpp4, Enpp5, Ensa, Enthd1, Entpd1, Entpd2, Entpd5, Entpd6, Entpd7, Entpd8, Entr1, Entrep2, Entrep3, Eny2, Eogt, Eomes, Ep300, Ep400, Epas1, Epb41, Epb41l1, Epb41l2, Epb41l4a,
Epb41l4b, Epb41l5, Epb42, Epc1, Epc2, Epcam, Epdr1, Epg5, Epgn, Epha1, Epha2, Epha3, Epha4, Epha7, Epha8, Ephb1, Ephb2, Ephb3, Ephb4, Ephb6, Ephx1, Ephx3, Epm2aip1, Epn1, Epn2,
Epn3, Epo, Epop, Epor, Eprs1, Eps15, Eps15l1, Eps8, Eps8l1, Eps8l2, Epyc, Eral1, Erap1, Erbb2, Erbb3, Erbb4, Erbin, Erc1, Erc2, Ercc1, Ercc2, Ercc3, Ercc4, Ercc5, Ercc6,
Ercc6l, Ercc6l2, Ercc8, Ereg, Erfe, Erg, Erg28, Ergic1, Ergic2, Ergic3, Erh, Eri1, Eri2, Eri3, Erich1, Erich2, Erlec1, Erlin1, Erlin2, Erln, Ermp1, Ern1, Ero1a, Ero1b, Erp29,
Erp44, Errfi1, Esam, Esco1, Esco2, Esd, Esf1, Espl1, Espn, Esr1, Esr2, Esrp2, Esrra, Esrrb, Esrrg, Ess2, Esyt1, Esyt2, Esyt3, Etaa1, Etf1, Etfa, Etfb, Etfbkmt, Etfdh,
Etfrf1, Ethe1, Etl4, Etnk1, Etnk2, Etnppl, Ets1, Ets2, Etv1, Etv2, Etv3, Etv4, Etv5, Etv6, Eva1a, Eva1b, Eva1c, Evc2, Evi5, Evi5l, Evl, Evpl, Evx1, Ewsr1, Exd1,
Exd2, Exo1, Exo5, Exoc1, Exoc2, Exoc3, Exoc3l4, Exoc4, Exoc5, Exoc6, Exoc6b, Exoc7, Exoc8, Exog, Exosc1, Exosc10, Exosc2, Exosc3, Exosc4, Exosc5, Exosc7, Exosc8, Exosc9, Exph5, Ext1,
Ext2, Extl1, Extl2, Extl3, Eya1, Eya2, Eya3, Ezh1, Ezh2, Ezr, F10, F11, F11r, F12, F13a1, F13b, F2r, F2rl1, F2rl2, F2rl3, F3, F5, F7, F8, F8a,
F9, Fa2h, Faah, Faap100, Faap20, Faap24, Fabp1, Fabp12, Fabp3, Fabp5, Fadd, Fads1, Fads2, Fads3, Fads6, Faf1, Faf2, Fah, Fahd1, Fahd2a, Faim, Fam107a, Fam107b, Fam110a, Fam110b,
Fam110c, Fam110d, Fam111a, Fam114a1, Fam114a2, Fam117a, Fam117b, Fam120a, Fam120c, Fam124a, Fam124b, Fam131a, Fam131b, Fam131c, Fam133b, Fam135a, Fam13a, Fam13b, Fam13c, Fam149b, Fam151b, Fam161a, Fam161b, Fam162a, Fam167a,
Fam167b, Fam168a, Fam168b, Fam169a, Fam169b, Fam171a1, Fam171b, Fam174a, Fam174c, Fam178b, Fam180a, Fam181a, Fam181b, Fam185a, Fam187b, Fam193a, Fam193b, Fam204a, Fam209, Fam20a, Fam20b, Fam20c, Fam216a, Fam219a, Fam219b,
Fam220a, Fam221a, Fam221b, Fam222a, Fam222b, Fam227a, Fam227b, Fam229a, Fam229b, Fam234a, Fam241a, Fam32a, Fam3a, Fam3c, Fam43a, Fam43b, Fam47e, Fam50a, Fam50b, Fam53a, Fam53b, Fam53c, Fam72a, Fam76a, Fam76b,
Fam78a, Fam89a, Fam89b, Fam8a1, Fam90a1b, Fam91a1, Fam98a, Fam98b, Fam98c, Fan1, Fanca, Fancb, Fancc, Fancd2, Fance, Fancf, Fancg, Fanci, Fancl, Fancm, Far1, Farp1, Farp2, Fars2, Farsa,
Farsb, Fas, Fasn, Fastk, Fastkd1, Fastkd2, Fastkd3, Fastkd5, Fat1, Fat4, Fau, Faxc, Fbf1, Fbh1, Fbl, Fblim1, Fbln1, Fbln2, Fbln5, Fbln7, Fbn1, Fbn2, Fbp1, Fbp2, Fbrsl1,
Fbxl12, Fbxl13, Fbxl14, Fbxl15, Fbxl17, Fbxl18, Fbxl19, Fbxl2, Fbxl20, Fbxl21, Fbxl3, Fbxl4, Fbxl6, Fbxl7, Fbxl8, Fbxl9, Fbxo10, Fbxo11, Fbxo15, Fbxo16, Fbxo17, Fbxo2, Fbxo21, Fbxo22, Fbxo24,
Fbxo25, Fbxo27, Fbxo28, Fbxo3, Fbxo30, Fbxo31, Fbxo32, Fbxo33, Fbxo34, Fbxo36, Fbxo38, Fbxo4, Fbxo40, Fbxo42, Fbxo43, Fbxo44, Fbxo45, Fbxo46, Fbxo47, Fbxo48, Fbxo5, Fbxo6, Fbxo7, Fbxo8, Fbxo9,
Fbxw11, Fbxw2, Fbxw21, Fbxw4, Fbxw5, Fbxw7, Fbxw8, Fbxw9, Fcer1g, Fcf1, Fcgr2b, Fcgr4, Fcgrt, Fcho1, Fcho2, Fchsd1, Fchsd2, Fcmr, Fcna, Fcor, Fcrla, Fcsk, Fdft1, Fdps, Fdx1,
Fdx2, Fdxacb1, Fdxr, Fech, Fem1a, Fem1al, Fem1b, Fem1c, Fen1, Fer1l4, Fermt2, Ferry3, Fetub, Fez2, Fezf1, Ffar2, Ffar3, Ffar4, Fga, Fgb, Fgd1, Fgd3, Fgd4, Fgd5, Fgd6,
Fgf1, Fgf10, Fgf11, Fgf12, Fgf15, Fgf17, Fgf18, Fgf2, Fgf20, Fgf21, Fgf22, Fgf23, Fgf8, Fgfbp1, Fgfr1, Fgfr1op2, Fgfr2, Fgfr3, Fgfr4, Fgfrl1, Fgg, Fggy, Fgl1, Fgl2, Fgr,
Fh1, Fhad1, Fhdc1, Fhip1b, Fhip2a, Fhip2b, Fhit, Fhl1, Fhl2, Fhl3, Fhl4, Fhod1, Fhod3, Fibin, Fibp, Ficd, Fig4, Fign, Fignl1, Fignl2, Filip1, Filip1l, Fimp1, Fip1l1, Fis1,
Fitm2, Fiz1, Fkbp10, Fkbp11, Fkbp14, Fkbp15, Fkbp1a, Fkbp1b, Fkbp2, Fkbp3, Fkbp4, Fkbp5, Fkbp7, Fkbp8, Fkbp9, Fkbpl, Fktn, Flad1, Flcn, Fli1, Flii, Flna, Flnb, Flnc, Flot1,
Flot2, Flrt1, Flrt2, Flrt3, Flt1, Flt3l, Flt4, Flvcr1, Flvcr2, Flywch1, Flywch2, Fmc1, Fmn1, Fmnl1, Fmnl2, Fmnl3, Fmo1, Fmo2, Fmo4, Fmo5, Fmr1, Fn1, Fn3k, Fn3krp, Fnbp1,
Fnbp1l, Fnbp4, Fndc1, Fndc11, Fndc3a, Fndc3b, Fndc3c1, Fndc4, Fndc7, Fnip1, Fnip2, Fnta, Fntb, Focad, Folr1, Fos, Fosb, Fosl2, Foxa1, Foxa2, Foxa3, Foxc1, Foxc2, Foxd2, Foxe3,
Foxf1, Foxf2, Foxh1, Foxj1, Foxj2, Foxj3, Foxk1, Foxk2, Foxm1, Foxn1, Foxn2, Foxn3, Foxo1, Foxo3, Foxo4, Foxo6, Foxp1, Foxp2, Foxp4, Foxq1, Foxred1, Foxred2, Foxs1, Fpgs, Fpgt,
Fra10ac1, Fras1, Frat1, Frat2, Frg1, Frg2f1, Frk, Frmd4a, Frmd4b, Frmd5, Frmd6, Frmd7, Frmd8, Frrs1, Frs2, Frs3, Fry, Fryl, Frzb, Fsbp, Fscn1, Fsd1l, Fsip1, Fst, Fstl1,
Fstl3, Fstl5, Ftcd, Fth1, Ftl1, Fto, Ftsj1, Ftsj3, Fubp1, Fubp3, Fuca1, Fuca2, Fundc1, Fundc2, Fundc2b, Fuom, Furin, Fus, Fut1, Fut10, Fut4, Fut7, Fut8, Fuz, Fv1,
Fxn, Fxr1, Fxr2, Fxyd1, Fxyd3, Fxyd5, Fxyd7, Fyb1, Fyco1, Fyn, Fyttd1, Fzd1, Fzd2, Fzd3, Fzd4, Fzd5, Fzd7, Fzd8, Fzd9, Fzr1, G2e3, G3bp1, G3bp2, G430095P16Rik, G6pc1,
G6pc3, G6pdx, Gaa, Gab1, Gab2, Gab3, Gabarap, Gabarapl1, Gabarapl2, Gabbr1, Gabpa, Gabpb1, Gabpb2, Gabra2, Gabra4, Gabrb1, Gabrb3, Gabre, Gad1, Gad2, Gadd45a, Gadd45b, Gadd45g, Gak, Gal3st1,
Galc, Gale, Galk1, Galk2, Galm, Galns, Galnt1, Galnt10, Galnt11, Galnt14, Galnt15, Galnt17, Galnt2, Galnt3, Galnt4, Galnt7, Galnt9, Galntl5, Galr2, Galr3, Galt, Gamt, Gan, Ganab, Ganc,
Gap43, Gapdh, Gapdhrt, Gapdhs, Gapvd1, Gar1, Garem1, Garin1a, Garin1b, Garin2, Garin5a, Garnl3, Garre1, Gars1, Gart, Gas1, Gas2, Gas2l1, Gas2l2, Gas2l3, Gas6, Gas7, Gask1a, Gask1b, Gast,
Gata2, Gata3, Gata3os, Gata3un, Gata4, Gata5, Gata6, Gatad1, Gatad2a, Gatad2b, Gatb, Gatc, Gatd1, Gatd3a, Gba1, Gba2, Gbe1, Gbf1, Gbp10, Gbp11, Gbp2, Gbp4, Gbp5, Gbp6, Gbp7,
Gbp8, Gbp9, Gbx2, Gc, Gca, Gcat, Gcc1, Gcc2, Gcdh, Gcfc2, Gch1, Gchfr, Gck, Gckr, Gclc, Gclm, Gcn1, Gcnt1, Gcnt2, Gcnt4, Gcnt7, Gcsam, Gcsh, Gda, Gdap2,
Gde1, Gdf1, Gdf15, Gdf2, Gdf5, Gdf6, Gdf9, Gdi1, Gdi2, Gdpd1, Gdpd5, Gdpgp1, Gem, Gemin2, Gemin4, Gemin5, Gemin6, Gemin7, Gemin8, Gen1, Get1, Get3, Get4, Gfap, Gfer,
Gfi1b, Gfm1, Gfm2, Gfod1, Gfod2, Gfpt1, Gfpt2, Gfra1, Gfra2, Gfra4, Gfus, Gga1, Gga2, Gga3, Ggact, Ggct, Ggcx, Ggh, Ggn, Ggnbp1, Ggnbp2, Ggps1, Ggt1, Ggt5, Ggt6,
Ggt7, Ggta1, Ghdc, Ghitm, Ghr, Ghrl, Gid4, Gid8, Gigyf1, Gigyf2, Gimap4, Gimap6, Gimap8, Gimap9, Gimd1, Gin1, Ginm1, Gins1, Gins2, Gins3, Gins4, Gipc1, Gipc2, Gipc3, Git1,
Git2, Gja1, Gja4, Gjb1, Gjb2, Gjb3, Gjb4, Gjc1, Gk, Gk5, Gkap1, Gkn3, Gla, Glb1, Glb1l, Glb1l3, Glcci1, Glce, Gle1, Glg1, Gli1, Gli2, Gli3, Glipr1, Glipr1l1,
Glipr2, Glis1, Glis2, Glis3, Glmn, Glmp, Glo1, Glod4, Glra1, Glrb, Glrp1, Glrx, Glrx2, Glrx3, Glrx5, Gls, Gls2, Glt28d2, Glt6d2, Glt8d1, Glt8d2, Gltp, Gltpd2, Glud1, Glul,
Glyat, Glyctk, Glyr1, Gm10113, Gm10118, Gm10190, Gm10277, Gm10306, Gm10309, Gm10337, Gm10382, Gm10392, Gm10428, Gm10447, Gm10509, Gm10549, Gm10563, Gm10642, Gm10643, Gm10644, Gm10645, Gm10699, Gm10715, Gm10717, Gm10718,
Gm10719, Gm10720, Gm10722, Gm10762, Gm10778, Gm10800, Gm10801, Gm10837, Gm10840, Gm10912, Gm10941, Gm10961, Gm10964, Gm10974, Gm11042, Gm11146, Gm11168, Gm11175, Gm11992, Gm12185, Gm12258, Gm12353, Gm12728, Gm12830, Gm14137,
Gm14214, Gm14325, Gm14403, Gm14412, Gm14418, Gm15217, Gm15446, Gm15517, Gm15557, Gm15737, Gm16181, Gm16253, Gm17268, Gm17364, Gm17409, Gm17604, Gm17617, Gm17622, Gm19426, Gm19684, Gm20390, Gm20403, Gm20422, Gm20431, Gm20449,
Gm20458, Gm20503, Gm20517, Gm20518, Gm20521, Gm20532, Gm20547, Gm20661, Gm20695, Gm20696, Gm20708, Gm20715, Gm21411, Gm21738, Gm21886, Gm21905, Gm21969, Gm21972, Gm21974, Gm21981, Gm21983, Gm21985, Gm21992, Gm2237, Gm26596,
Gm266, Gm26920, Gm26938, Gm26965, Gm27021, Gm27029, Gm28036, Gm28041, Gm28042, Gm28043, Gm28044, Gm28047, Gm28051, Gm28308, Gm28374, Gm28539, Gm28557, Gm28778, Gm29394, Gm29427, Gm29609, Gm2a, Gm3336, Gm3468, Gm3646,
Gm37240, Gm37988, Gm4131, Gm42674, Gm42688, Gm42791, Gm42878, Gm42906, Gm42957, Gm43302, Gm43517, Gm43552, Gm43720, Gm43738, Gm44503, Gm4491, Gm4707, Gm4861, Gm49342, Gm49486, Gm4952, Gm49948, Gm5113, Gm5148, Gm527,
Gm5444, Gm5447, Gm5464, Gm5468, Gm5475, Gm5617, Gm5627, Gm5916, Gm6034, Gm6658, Gm6899, Gm7008, Gm8113, Gm8206, Gm826, Gm8369, Gm8439, Gm867, Gm973, Gm9747, Gm9776, Gm9903, Gm9949, Gm9955, Gm9958,
Gm9961, Gmcl1, Gmds, Gmeb1, Gmeb2, Gmfb, Gmfg, Gmip, Gmnn, Gmppa, Gmppb, Gmpr, Gmpr2, Gmps, Gna11, Gna12, Gna13, Gna14, Gna15, Gnai1, Gnai2, Gnai3, Gnao1, Gnaq, Gnas,
Gnat2, Gnaz, Gnb1, Gnb1l, Gnb2, Gnb4, Gne, Gng10, Gng11, Gng12, Gng4, Gng5, Gng7, Gng8, Gngt2, Gnl1, Gnl2, Gnl3, Gnl3l, Gnmt, Gnpat, Gnpda1, Gnpda2, Gnpnat1, Gnptab,
Gnptg, Gns, Golga1, Golga2, Golga3, Golga4, Golga5, Golga7, Golga7b, Golgb1, Golim4, Golm1, Golm2, Golph3, Golph3l, Golt1a, Golt1b, Gon4l, Gon7, Gopc, Gorab, Gorasp1, Gorasp2, Gosr1, Gosr2,
Got1, Got2, Gp1ba, Gp5, Gpaa1, Gpalpp1, Gpam, Gpank1, Gpat3, Gpat4, Gpatch1, Gpatch11, Gpatch2, Gpatch2l, Gpatch3, Gpatch4, Gpatch8, Gpbar1, Gpbp1, Gpbp1l1, Gpc1, Gpc2, Gpc3, Gpc4, Gpc5,
Gpc6, Gpcpd1, Gpd1, Gpd1l, Gpd2, Gphn, Gphr, Gpi1, Gpihbp1, Gpkow, Gpld1, Gpn1, Gpn2, Gpn3, Gpnmb, Gpr107, Gpr108, Gpr137, Gpr137b, Gpr137c, Gpr141, Gpr146, Gpr149, Gpr155, Gpr156,
Gpr157, Gpr15lg, Gpr161, Gpr162, Gpr173, Gpr174, Gpr176, Gpr180, Gpr19, Gpr21, Gpr3, Gpr39, Gpr75, Gpr85, Gpr88, Gprasp1, Gprasp3, Gprc5a, Gprc5c, Gprc6a, Gprin3, Gps1, Gps2, Gpsm1, Gpsm2,
Gpsm3, Gpt, Gpt2, Gpx1, Gpx4, Gpx7, Gpx8, Gramd1a, Gramd1b, Gramd1c, Gramd2a, Gramd2b, Gramd4, Grap, Grap2, Grb10, Grb14, Grb2, Grb7, Grcc10, Greb1, Greb1l, Grem1, Grep1, Grhl2,
Grhl3, Grhpr, Gria2, Gria3, Gria4, Grid2ip, Grifin, Grik4, Grik5, Grin1, Grin2b, Grin3b, Grina, Grip1, Gripap1, Grk4, Grk5, Grk6, Grm2, Grm4, Grm8, Grn, Grpel1, Grpel2, Grsf1,
Grtp1, Grwd1, Gsap, Gsdma, Gsdma3, Gsdmd, Gsdme, Gse1, Gsk3a, Gsk3b, Gskip, Gsn, Gspt1, Gspt2, Gsr, Gss, Gsta1, Gsta3, Gsta4, Gsta5, Gstcd, Gstk1, Gstm1, Gstm2, Gstm4,
Gstm5, Gstm6, Gstm7, Gsto1, Gsto2, Gstp1, Gstp3, Gstt1, Gstt2, Gstz1, Gsx1, Gtf2a1, Gtf2a2, Gtf2b, Gtf2e1, Gtf2e2, Gtf2f1, Gtf2f2, Gtf2h1, Gtf2h2, Gtf2h3, Gtf2h4, Gtf2h5, Gtf2i, Gtf2ird1,
Gtf2ird2, Gtf3a, Gtf3c1, Gtf3c2, Gtf3c3, Gtf3c4, Gtf3c5, Gtf3c6, Gtpbp1, Gtpbp10, Gtpbp2, Gtpbp3, Gtpbp4, Gtpbp6, Gtpbp8, Gtse1, Gtsf1, Guca2a, Gucd1, Gucy1a1, Gucy1b2, Guf1, Guk1, Gulo, Gulp1,
Gusb, Gxylt1, Gyg1, Gypa, Gypc, Gys1, Gys2, Gzf1, Gzme, H13, H1f0, H1f1, H1f10, H1f2, H1f3, H1f4, H1f5, H1f8, H2-Aa, H2-DMb1, H2-K1, H2-M2, H2-M5, H2-Q1, H2-Q2,
H2-Q4, H2-Q6, H2-Q7, H2-T10, H2-T13, H2-T22, H2-T23, H2-T24, H2ac10, H2ac11, H2ac12, H2ac13, H2ac15, H2ac18, H2ac20, H2ac21, H2ac22, H2ac23, H2ac4, H2ac6, H2ac7, H2ac8, H2aj, H2ax, H2az1,
H2az2, H2bc12, H2bc14, H2bc18, H2bc21, H2bc22, H2bc27, H2bc3, H2bc4, H2bc7, H2bc9, H3-3a, H3c1, H3c2, H4c1, H6pd, Haao, Habp2, Habp4, Hacd1, Hacd2, Hacd4, Hace1, Hacl1, Hacl2,
Hadh, Hadha, Hadhb, Hagh, Haghl, Hal, Hamp, Hand1, Hao1, Hao2, Hap1, Hapln1, Hapln3, Harbi1, Hars1, Hars2, Has2, Has3, Haspin, Hat1, Haus1, Haus2, Haus3, Haus4, Haus5,
Haus6, Haus7, Haus8, Havcr1, Hax1, Hba-x, Hbegf, Hbp1, Hbq1a, Hbq1b, Hbs1l, Hc, Hccs, Hcfc1, Hcfc1r1, Hcfc2, Hck, Hcls1, Hcn2, Hdac1, Hdac10, Hdac11, Hdac4, Hdac5, Hdac6,
Hdac7, Hdac8, Hdc, Hddc2, Hddc3, Hdgf, Hdgfl2, Hdgfl3, Hdhd2, Hdhd3, Hdhd5, Hdlbp, Heatr1, Heatr3, Heatr5a, Heatr5b, Heatr6, Hebp1, Hebp2, Heca, Hectd1, Hectd2, Hectd3, Hectd4, Hecw1,
Hecw2, Heg1, Helb, Hells, Helq, Helz, Helz2, Hemgn, Hemk1, Hemk2, Hepacam2, Heph, Herc1, Herc2, Herc3, Herc4, Herc6, Herpud1, Herpud2, Hes1, Hes6, Hexa, Hexb, Hexd, Hexim1,
Hexim2, Hey2, Heyl, Hfe, Hfm1, Hgd, Hgf, Hgfac, Hgh1, Hgs, Hgsnat, Hhat, Hhex, Hhipl1, Hhipl2, Hibadh, Hibch, Hic1, Hic2, Hid1, Hif1a, Hif1an, Hif3a, Higd1a, Higd2a,
Hikeshi, Hilpda, Hinfp, Hint1, Hint2, Hint3, Hip1, Hip1r, Hipk1, Hipk2, Hipk3, Hipk4, Hira, Hirip3, Hist1h2ap, Hivep1, Hivep2, Hivep3, Hjurp, Hjv, Hk1, Hk2, Hkdc1, Hlcs, Hlf,
Hltf, Hlx, Hmbox1, Hmbs, Hmces, Hmcn1, Hmcn2, Hmg20a, Hmg20b, Hmga1, Hmga2, Hmgb1, Hmgb2, Hmgb3, Hmgcl, Hmgcr, Hmgcs1, Hmgcs2, Hmgn1, Hmgn2, Hmgn3, Hmgn5, Hmgxb3, Hmgxb4, Hmmr,
Hmox1, Hmox2, Hmx2, Hmx3, Hnf1a, Hnf1b, Hnf4a, Hnmt, Hnrnpa0, Hnrnpa1, Hnrnpa2b1, Hnrnpa3, Hnrnpab, Hnrnpc, Hnrnpd, Hnrnpdl, Hnrnpf, Hnrnph1, Hnrnph2, Hnrnph3, Hnrnpk, Hnrnpl, Hnrnpll, Hnrnpm, Hnrnpr,
Hnrnpu, Hnrnpul1, Hnrnpul2, Hoga1, Homer1, Homer3, Homez, Hook1, Hook2, Hook3, Hopx, Hormad2, Hoxa1, Hoxa10, Hoxa3, Hoxa5, Hoxa7, Hoxa9, Hoxb6, Hoxb9, Hoxc13, Hoxc5, Hoxc9, Hoxd1, Hoxd10,
Hoxd12, Hoxd13, Hp, Hp1bp3, Hpca, Hpcal1, Hpcal4, Hpd, Hpdl, Hpf1, Hpgd, Hpn, Hprt1, Hps1, Hps3, Hps4, Hps5, Hps6, Hpse, Hpx, Hr, Hras, Hrct1, Hrg, Hrh1,
Hrh3, Hrk, Hrob, Hs1bp3, Hs2st1, Hs3st1, Hs3st3b1, Hs6st1, Hs6st2, Hsbp1, Hscb, Hsd11b1, Hsd11b2, Hsd17b10, Hsd17b11, Hsd17b12, Hsd17b13, Hsd17b14, Hsd17b2, Hsd17b3, Hsd17b4, Hsd17b7, Hsd17b8, Hsd3b1, Hsd3b3,
Hsd3b7, Hsdl1, Hsdl2, Hsf1, Hsf2, Hsf2bp, Hsf3, Hsf4, Hsp90aa1, Hsp90ab1, Hsp90b1, Hspa12a, Hspa12b, Hspa13, Hspa14, Hspa1a, Hspa1b, Hspa1l, Hspa2, Hspa4, Hspa4l, Hspa5, Hspa8, Hspa9, Hspb1,
Hspb2, Hspb6, Hspb7, Hspb8, Hspbap1, Hspbp1, Hspd1, Hspe1, Hspg2, Hsph1, Htatsf1, Htr1a, Htr1b, Htr1f, Htr2b, Htr2c, Htr4, Htr5b, Htr6, Htra1, Htra2, Htra3, Htra4, Hunk, Hus1,
Hus1b, Huwe1, Hyal1, Hyal2, Hyal3, Hycc1, Hycc2, Hydin, Hyi, Hykk, Hyls1, Hyou1, Hypk, Iapp, Iars1, Iars2, Iba57, Ibtk, Ica1, Ica1l, Icam1, Icam2, Icam5, Ice1, Ice2,
Icmt, Icosl, Id1, Id2, Id3, Id4, Ide, Idh1, Idh2, Idh3a, Idh3b, Idh3g, Idi1, Idnk, Ido1, Ido2, Ids, Idua, Ier2, Ier3, Ier3ip1, Ier5, Ier5l, Iffo1, Iffo2,
Ifi204, Ifi211, Ifi27, Ifi35, Ifi44l, Ifi47, Ifih1, Ifit1, Ifit1bl1, Ifit1bl2, Ifit2, Ifit3, Ifit3b, Ifitm1, Ifitm10, Ifitm2, Ifitm3, Ifitm5, Ifitm7, Ifnar1, Ifnar2, Ifngr1, Ifngr2, Ifnlr1, Ifrd1,
Ifrd2, Ift122, Ift140, Ift172, Ift20, Ift22, Ift25, Ift27, Ift38, Ift46, Ift52, Ift54, Ift56, Ift57, Ift70a1, Ift70a2, Ift70b, Ift74, Ift80, Ift81, Ift88, Iftap, Igbp1, Igdcc3, Igf1,
Igf2, Igf2bp1, Igf2bp2, Igf2bp3, Igf2r, Igfals, Igfbp1, Igfbp3, Igfbp4, Igfbp5, Igfbp6, Igfn1, Ighd1-1, Ighmbp2, Ighv1-67, Ighv1-69, Igkv1-133, Igkv3-7, Iglc3, Iglj3p, Igsf10, Igsf11, Igsf23, Igsf3, Igsf5,
Igsf8, Igsf9, Igsf9b, Igtp, Iigp1c, Ik, Ikbip, Ikbkb, Ikbke, Ikbkg, Ikzf2, Ikzf4, Ikzf5, Il10ra, Il10rb, Il11, Il11ra1, Il12b, Il13ra1, Il13ra2, Il15, Il15ra, Il17c, Il17ra, Il17rb,
Il17rc, Il17rd, Il17re, Il18rap, Il1a, Il1f10, Il1r1, Il1r2, Il1rap, Il1rl1, Il1rn, Il20rb, Il22ra1, Il22ra2, Il33, Il3ra, Il4i1, Il4ra, Il6ra, Il6st, Il7, Il9r, Ilf2, Ilf3, Ilk,
Ilkap, Ilrun, Immp1l, Immp2l, Immt, Imp3, Imp4, Impa1, Impa2, Impact, Impdh1, Impdh2, Inafm1, Inafm2, Inava, Inca1, Incenp, Inf2, Ing1, Ing2, Ing3, Ing4, Ing5, Inha, Inhbc,
Inhbe, Inhca, Inip, Inka1, Inka2, Inmt, Ino80, Ino80b, Ino80c, Ino80d, Ino80e, Inpp1, Inpp4a, Inpp4b, Inpp5a, Inpp5b, Inpp5e, Inpp5f, Inpp5k, Inppl1, Insc, Insig1, Insig2, Insl6, Insr,
Insyn1, Insyn2a, Ints1, Ints10, Ints11, Ints12, Ints13, Ints14, Ints2, Ints3, Ints4, Ints5, Ints6, Ints6l, Ints7, Ints8, Ints9, Intu, Invs, Ip6k1, Ip6k2, Ipmk, Ipo11, Ipo13, Ipo4,
Ipo5, Ipo7, Ipo8, Ipo9, Ipp, Ippk, Iqank1, Iqcb1, Iqcc, Iqce, Iqcg, Iqch, Iqck, Iqgap1, Iqgap2, Iqgap3, Iqsec1, Iqub, Irag1, Irak1, Irak1bp1, Irak2, Irak3, Irak4, Ireb2,
Irf1, Irf2, Irf2bp1, Irf2bp2, Irf2bpl, Irf3, Irf5, Irf6, Irf7, Irf8, Irf9, Irgm1, Irgm2, Irgq, Irs1, Irs2, Irs3, Irx2, Irx3, Irx5, Isca1, Isca2, Iscu, Isg15, Isg20l2,
Islr, Islr2, Ism2, Isoc2a, Isoc2b, Ist1, Isx, Isy1, Isyna1, Itch, Itfg1, Itfg2, Itga1, Itga2, Itga2b, Itga3, Itga4, Itga5, Itga6, Itga8, Itga9, Itgae, Itgal, Itgav, Itgb1,
Itgb1bp1, Itgb2, Itgb3, Itgb3bp, Itgb4, Itgb5, Itgb6, Itgb8, Itih1, Itih2, Itih3, Itih4, Itih5, Itln1, Itm2a, Itm2b, Itm2c, Itpa, Itpk1, Itpka, Itpkc, Itpr1, Itpr2, Itpr3, Itprid1,
Itprid2, Itprip, Itpripl1, Itpripl2, Itsn1, Ivd, Ivns1abp, Iws1, Iyd, Izumo2, Izumo4, Jade1, Jade2, Jade3, Jag1, Jag2, Jagn1, Jak1, Jak2, Jak3, Jakmip2, Jam3, Jarid2, Jazf1, Jcad,
Jdp2, Jkamp, Jmjd1c, Jmjd4, Jmjd6, Jmjd7, Jmjd8, Jmy, Josd1, Josd2, Jph1, Jph2, Jpt1, Jpt2, Jrk, Jrkl, Jsrp1, Jtb, Jun, Junb, Jup, Kalrn, Kank1, Kank2, Kank3,
Kansl1, Kansl1l, Kansl2, Kansl3, Kars1, Kat14, Kat2a, Kat2b, Kat5, Kat6a, Kat6b, Kat7, Kat8, Katna1, Katnal1, Katnal2, Katnb1, Katnbl1, Katnip, Kazald1, Kazn, Kbtbd11, Kbtbd12, Kbtbd2, Kbtbd3,
Kbtbd4, Kbtbd6, Kbtbd7, Kbtbd8, Kcna1, Kcna4, Kcna6, Kcna7, Kcnab1, Kcnab3, Kcnb1, Kcnc1, Kcnc3, Kcnf1, Kcng4, Kcnh2, Kcnh7, Kcnip2, Kcnip3, Kcnj2, Kcnj9, Kcnk13, Kcnk2, Kcnk5, Kcnk7,
Kcnma1, Kcnmb3, Kcnn2, Kcnq1, Kcnq3, Kcnq5, Kcnt2, Kctd1, Kctd10, Kctd11, Kctd12, Kctd12b, Kctd13, Kctd15, Kctd17, Kctd18, Kctd19, Kctd2, Kctd20, Kctd21, Kctd3, Kctd5, Kctd6, Kctd7, Kctd8,
Kctd9, Kdelr1, Kdelr2, Kdelr3, Kdf1, Kdg4, Kdm1a, Kdm1b, Kdm2b, Kdm3a, Kdm3b, Kdm4a, Kdm4b, Kdm4c, Kdm4d, Kdm5a, Kdm5b, Kdm5c, Kdm5d, Kdm7a, Kdm8, Kdr, Kdsr, Keap1, Keg1,
Khdc4, Khdrbs1, Khdrbs3, Khk, Khnyn, Khsrp, Kiaa0100, Kiaa0895, Kiaa1522, Kidins220, Kif11, Kif12, Kif13a, Kif13b, Kif14, Kif15, Kif16b, Kif17, Kif18a, Kif18b, Kif19a, Kif1a, Kif1b, Kif1c, Kif20a,
Kif20b, Kif21a, Kif21b, Kif22, Kif23, Kif24, Kif26a, Kif26b, Kif2a, Kif2c, Kif3a, Kif3b, Kif4, Kif5b, Kif5c, Kif6, Kif7, Kif9, Kifap3, Kifbp, Kifc1, Kifc2, Kifc3, Kifc5b, Kin,
Kirrel1, Kirrel3, Kiss1, Kiss1r, Kit, Kitl, Kiz, Kl, Klb, Klc1, Klc2, Klc3, Klf10, Klf11, Klf13, Klf14, Klf15, Klf16, Klf2, Klf3, Klf4, Klf5, Klf7, Klf9, Klhdc1,
Klhdc10, Klhdc2, Klhdc3, Klhdc4, Klhdc8a, Klhdc8b, Klhdc9, Klhl11, Klhl12, Klhl13, Klhl15, Klhl17, Klhl18, Klhl2, Klhl20, Klhl21, Klhl22, Klhl24, Klhl25, Klhl26, Klhl28, Klhl29, Klhl3, Klhl34, Klhl35,
Klhl38, Klhl41, Klhl6, Klhl7, Klhl8, Klhl9, Klk10, Klk1b4, Klk6, Klk8, Klkb1, Klra1, Klrb1c, Klrg2, Kmo, Kmt2a, Kmt2b, Kmt2d, Kmt2e, Kmt5a, Kmt5b, Kmt5c, Kng1, Kng2, Knl1,
Knop1, Knstrn, Kntc1, Kplce, Kpna1, Kpna2, Kpna3, Kpna4, Kpna6, Kpna7, Kpnb1, Kptn, Kras, Krcc1, Kremen1, Kri1, Krit1, Krr1, Krt12, Krt14, Krt17, Krt18, Krt19, Krt20, Krt23,
Krt25, Krt32, Krt35, Krt4, Krt6a, Krt7, Krt75, Krt79, Krt8, Krt80, Krtap1-5, Krtap10-34, Krtap2-20, Krtap2-22, Krtap22-2, Krtap28-10, Krtap4-25, Krtap5-4, Krtap5-5, Krtcap2, Krtdap, Ksr1, Kti12, Ktn1, Kxd1,
Kyat1, Kyat3, Kynu, L1cam, L2hgdh, L3hypdh, L3mbtl2, L3mbtl3, Lacc1, Lactb, Lactb2, Lad1, Lag3, Lage3, Lair1, Lama1, Lama2, Lama3, Lama5, Lamb1, Lamb2, Lamb3, Lamc1, Lamc2, Lamc3,
Lamp1, Lamp2, Lamtor1, Lamtor2, Lamtor3, Lamtor4, Lamtor5, Lancl1, Lancl2, Lap3, Laptm4a, Laptm4b, Laptm5, Large1, Large2, Larp1, Larp1b, Larp4, Larp4b, Larp7, Lars1, Lars2, Las1l, Lasp1, Lat,
Lat2, Lats1, Lats2, Lax1, Lbh, Lbhd1, Lbp, Lbr, Lbx1, Lca5, Lca5l, Lcat, Lce1b, Lce1f, Lck, Lclat1, Lcmt1, Lcmt2, Lcn10, Lcn2, Lcor, Lcorl, Lcp1, Lcp2, Lctl,
Ldaf1, Ldah, Ldb1, Ldha, Ldhb, Ldhd, Ldlr, Ldlrad2, Ldlrad3, Ldlrap1, Leap2, Lect2, Lef1, Lefty1, Lemd1, Lemd2, Lemd3, Leng1, Leng8, Leng9, Leo1, Leprot, Letm1, Letm2, Letmd1,
Lfng, Lgals1, Lgals12, Lgals2, Lgals3, Lgals3bp, Lgals7, Lgals8, Lgals9, Lgalsl, Lgi1, Lgi4, Lgmn, Lgr4, Lgr6, Lhfpl2, Lhfpl6, Lhfpl7, Lhpp, Lhx1, Lhx2, Lhx4, Lhx6, Lhx9, Lias,
Lif, Lifr, Lig1, Lig3, Lig4, Lima1, Limch1, Limd1, Limd2, Limk1, Limk2, Lims1, Lims2, Lin28a, Lin37, Lin52, Lin54, Lin7b, Lin7c, Lin9, Lingo1, Lins1, Lipa, Lipc, Lipe,
Lipg, Liph, Lipk, Lipm, Lipn, Lipt1, Lipt2, Litaf, Lix1, Lix1l, Llgl1, Llgl2, Llph, Lman1, Lman2, Lman2l, Lmbr1, Lmbr1l, Lmbrd1, Lmbrd2, Lmcd1, Lmf1, Lmf2, Lmln, Lmna,
Lmnb1, Lmnb2, Lmo1, Lmo2, Lmo4, Lmo7, Lmod1, Lmod3, Lmtk2, Lmtk3, Lnpep, Lnpk, Lnx1, Lnx2, Lonp1, Lonp2, Lonrf1, Lonrf3, Lox, Loxl1, Loxl3, Loxl4, Lpar1, Lpar2, Lpar6,
Lpcat1, Lpcat3, Lpcat4, Lpgat1, Lpin1, Lpin2, Lpin3, Lpl, Lpo, Lpp, Lrat, Lratd1, Lratd2, Lrba, Lrch1, Lrch3, Lrch4, Lrcol1, Lrfn2, Lrfn4, Lrg1, Lrguk, Lrif1, Lrig1, Lrig2,
Lrig3, Lrmda, Lrp1, Lrp10, Lrp11, Lrp12, Lrp2, Lrp2bp, Lrp3, Lrp4, Lrp5, Lrp6, Lrp8, Lrpap1, Lrpprc, Lrr1, Lrrc1, Lrrc10, Lrrc14, Lrrc14b, Lrrc15, Lrrc17, Lrrc18, Lrrc20, Lrrc23,
Lrrc24, Lrrc27, Lrrc28, Lrrc3, Lrrc30, Lrrc31, Lrrc32, Lrrc36, Lrrc39, Lrrc40, Lrrc41, Lrrc42, Lrrc45, Lrrc46, Lrrc47, Lrrc49, Lrrc4c, Lrrc51, Lrrc56, Lrrc57, Lrrc58, Lrrc59, Lrrc61, Lrrc63, Lrrc71,
Lrrc72, Lrrc73, Lrrc74b, Lrrc75a, Lrrc75b, Lrrc8a, Lrrc8b, Lrrc8c, Lrrc8d, Lrrc8e, Lrrc9, Lrrcc1, Lrrd1, Lrrfip1, Lrrfip2, Lrriq1, Lrriq3, Lrrk1, Lrrk2, Lrrn2, Lrrn3, Lrrn4, Lrrn4cl, Lrsam1, Lrtm1,
Lrtm2, Lrwd1, Lsg1, Lsm1, Lsm10, Lsm11, Lsm12, Lsm14a, Lsm14b, Lsm2, Lsm3, Lsm4, Lsm5, Lsm6, Lsm7, Lsm8, Lsmem1, Lsp1, Lsr, Lss, Lta, Lta4h, Ltbp1, Ltbp2, Ltbr,
Ltc4s, Ltf, Ltk, Ltn1, LTO1, Luc7l, Luc7l2, Luc7l3, Lurap1, Lurap1l, Luzp1, Lxn, Ly6d, Ly6e, Ly6g2, Ly6g5b, Ly6g6c, Ly6g6e, Ly6m, Ly75, Ly9, Ly96, Lyar, Lyg1, Lyl1,
Lyn, Lypd1, Lypd6, Lypla1, Lypla2, Lyplal1, Lyrm1, Lyrm2, Lyrm4, Lyrm7, Lyrm9, Lyset, Lysmd1, Lysmd3, Lysmd4, Lyst, Lyve1, Lyz1, Lyz2, Lyzl4, Lyzl6, Lzic, Lztfl1, Lztr1, Lzts1,
Lzts2, Lzts3, M1ap, M6pr, Mab21l1, Mab21l3, Mab21l4, Macf1, Macir, Maco1, Macrod1, Macrod2, Macroh2a1, Mad1l1, Mad2l1, Mad2l1bp, Mad2l2, Madcam1, Madd, Maea, Maf, Maf1, Mafa, Mafb, Maff,
Mafg, Mafk, Mageb16, Mageb3, Maged1, Magee1, Magi1, Magi2, Magi3, Magoh, Magohb, Magt1, Maip1, Majin, Mak, Mak16, Mal, Malsu1, Malt1, Mamdc4, Maml1, Maml3, Mamstr, Man1a, Man1a2,
Man1b1, Man1c1, Man2a1, Man2a2, Man2b1, Man2b2, Man2c1, Manba, Manbal, Manea, Manf, Mansc1, Maoa, Map1a, Map1b, Map1lc3a, Map1lc3b, Map1s, Map2, Map2k1, Map2k2, Map2k3, Map2k4, Map2k5, Map2k6,
Map2k7, Map3k1, Map3k10, Map3k11, Map3k12, Map3k14, Map3k2, Map3k20, Map3k21, Map3k3, Map3k4, Map3k5, Map3k6, Map3k7, Map3k7cl, Map3k8, Map3k9, Map4, Map4k1, Map4k2, Map4k3, Map4k4, Map4k5, Map6, Map7d1,
Map9, Mapda, Mapk1, Mapk10, Mapk12, Mapk14, Mapk1ip1, Mapk1ip1l, Mapk3, Mapk4, Mapk6, Mapk7, Mapk8, Mapk8ip1, Mapk8ip2, Mapk8ip3, Mapk9, Mapkap1, Mapkapk2, Mapkapk5, Mapkbp1, Mapre1, Mapre2, Mapt, Marchf10,
Marchf2, Marchf3, Marchf5, Marchf6, Marchf7, Marchf8, Marcks, Marcksl1, Marf1, Mark2, Mark3, Mars1, Mars2, Marveld1, Mas1, Maskbp3, Masp1, Masp2, Mast1, Mast2, Mast3, Mast4, Mastl, Mat1a, Mat2a,
Mat2b, Matcap1, Matk, Matn3, Matn4, Matr3, Mau2, Mavs, Max, Mb21d2, Mbd2, Mbd3, Mbd4, Mbd5, Mbd6, Mbip, Mbl1, Mbl2, Mblac1, Mblac2, Mbnl1, Mbnl2, Mbnl3, Mboat1, Mboat2,
Mboat7, Mbp, Mbtd1, Mbtps1, Mbtps2, Mc1r, Mc5r, Mcam, Mcat, Mcc, Mccc1, Mccc2, Mcee, Mcf2l, Mcfd2, Mchr1, Mcl1, Mcm10, Mcm2, Mcm3, Mcm3ap, Mcm4, Mcm6, Mcm7, Mcm8,
Mcmbp, Mcmdc2, Mcoln1, Mcoln3, Mcph1, Mcpt2, Mcpt8, Mcrip1, Mcrs1, Mctp1, Mctp2, Mcts1, Mcts2, Mcu, Mcub, Mcur1, Mdc1, Mdfic, Mdfic2, Mdga1, Mdh1, Mdh1b, Mdh2, Mdk, Mdm2,
Mdm4, Mdn1, Mdp1, Me1, Me2, Me3, Mea1, Meaf6, Meak7, Mecom, Mecp2, Mecr, Med1, Med10, Med11, Med12, Med12l, Med13, Med13l, Med14, Med15, Med16, Med17, Med18, Med19,
Med20, Med21, Med22, Med24, Med25, Med26, Med27, Med28, Med29, Med30, Med31, Med4, Med6, Med7, Med8, Med9, Mef2a, Mef2b, Mef2c, Mef2d, Megf6, Megf8, Megf9, Mei1, Meig1,
Meiob, Meiosin, Meis1, Meis2, Meis3, Melk, Memo1, Men1, Meox1, Mepce, Mertk, Mesd, Mest, Met, Metap1, Metap1d, Metap2, Metrnl, Mettl1, Mettl13, Mettl14, Mettl15, Mettl16, Mettl17, Mettl18,
Mettl2, Mettl21a, Mettl21c, Mettl21e, Mettl22, Mettl23, Mettl25, Mettl25b, Mettl26, Mettl27, Mettl28, Mettl3, Mettl4, Mettl5, Mettl6, Mettl8, Mettl9, Mex3a, Mex3b, Mex3c, Mex3d, Mfap1a, Mfap1b, Mfap3, Mfap3l,
Mfap4, Mfap5, Mff, Mfge8, Mfhas1, Mfn1, Mfn2, Mfsd1, Mfsd11, Mfsd12, Mfsd2a, Mfsd2b, Mfsd6, Mga, Mgarp, Mgat1, Mgat2, Mgat3, Mgat4a, Mgat4b, Mgat4c, Mgat5, Mgat5b, Mgl2, Mgll,
Mgme1, Mgmt, Mgp, Mgrn1, Mgst1, Mgst2, Mgst3, Mia, Mia2, Mia3, Mib1, Mib2, Mical1, Mical2, Mical3, Micall1, Micall2, Micos10, Micos13, Micu1, Micu2, Micu3, Mid1, Mid1ip1, Mideas
